Organism: Homo sapiens
Source: Harmonizome dataset HMDB Metabolites of Enzymes
Set type: metabolite
Association: protein-metabolite associations by manual literature curation
Measurement: association by literature curation

Genes (77):
PLA2G2F PLA2G3 PLA2G15 PITPNB PLSCR4 PLA2G1B PLA2G12A SGMS1 SGMS2 PLSCR2 PLA2G4C PITPNM3 PLA2G12B ARFGAP1 PEBP4 ATP8A1 LYPLA1 LYPLA2 LPCAT3 MOGAT2 ATP8B3 LPCAT2 PLD1 PLA2G4E PCTP
PLD4 ATP10B PITPNA PLA2G2A PCYT1A BDH1 PLA2G10 PNPLA6 PLA2G4F PLA2G5 PITPNM2 PITPNM1 PLD6 PLA2G2E APOA5 ATP10A LCAT PLSCR1 ATP11B PCYT1B PLA2G4A ABCB4 PLA2G2C ATP8A2 PLTP
CLC PLSCR3 LRAT ATP8B1 PEMT ATP11A PLD2 ATP11C LPCAT1 ATP8B2 CHPT1 SCGB1A1 ATP8B4 PEBP1 CHKA PLA2G6 PTDSS1 PLSCR5 PLD3 PLA2G4D ATP10D PLCD3 CEPT1 PLB1 PLA2G2D
PLA2G4B ATP9A

Gene set: PC(20:5(5Z,8Z,11Z,14Z,17Z)/P-18:1(11Z))
Link: http://www.hmdb.ca/metabolites/HMDB08523
